Organism: Homo sapiens
Source: MSigDB 2026.2.Hs, WikiPathways

Members (59):
- F2 (coagulation factor II, thrombin)
- MASP1 (MBL associated serine protease 1)
- KNG1 (kininogen 1)
- CPB2 (carboxypeptidase B2)
- SERPINA5 (serpin family A member 5)
- SERPINA1 (serpin family A member 1)
- C6 (complement C6)
- F13B (coagulation factor XIII B chain)
- PLAUR (plasminogen activator, urokinase receptor)
- F10 (coagulation factor X)
- C7 (complement C7)
- F9 (coagulation factor IX)
- PROC (protein C, inactivator of coagulation factors Va and VIIIa)
- APOA2 (apolipoprotein A2)
- CLTC (clathrin heavy chain)
- C3AR1 (complement C3a receptor 1)
- C4B (complement C4B (Chido/Rodgers blood group))
- CFB (complement factor B)
- LMAN1 (lectin, mannose binding 1)
- CFI (complement factor I)
- F2R (coagulation factor II thrombin receptor)
- C1R (complement C1r)
- F3 (coagulation factor III, tissue factor)
- C2 (complement C2)
- C3 (complement C3)
- MASP2 (MBL associated serine protease 2)
- C1QB (complement C1q B chain)
- CD55 (CD55 molecule (Cromer blood group))
- BDKRB1 (bradykinin receptor B1)
- C1S (complement C1s)
- PLG (plasminogen)
- THBD (thrombomodulin)
- SERPINC1 (serpin family C member 1)
- CR2 (complement C3d receptor 2)
- SERPINE1 (serpin family E member 1)
- VWF (von Willebrand factor)
- CFH (complement factor H)
- FGB (fibrinogen beta chain)
- KLKB1 (kallikrein B1)
- SERPINF2 (serpin family F member 2)
- F12 (coagulation factor XII)
- CD46 (CD46 molecule)
- CFD (complement factor D)
- C8G (complement C8 gamma chain)
- C5AR1 (complement C5a receptor 1)
- PLAT (plasminogen activator, tissue type)
- CLU (clusterin)
- TFPI (tissue factor pathway inhibitor)
- C1QC (complement C1q C chain)
- C1QA (complement C1q A chain)
- SERPING1 (serpin family G member 1)
- SERPIND1 (serpin family D member 1)
- F5 (coagulation factor V)
- F7 (coagulation factor VII)
- PLAU (plasminogen activator, urokinase)
- C9 (complement C9)
- F8 (coagulation factor VIII)
- CR1 (complement C3b/C4b receptor 1 (Knops blood group))
- PROS1 (protein S)

Gene list: WP_DENGUE_2_INTERACTIONS_WITH_COMPLEMENT_AND_COAGULATION_CASCADES
Dengue 2 interactions with complement and coagulation cascades
Exact source: WP3896
